# L-iditol 2-dehydrogenase (NAD+) activity

Organism: Arabidopsis thaliana
Source: Gene Ontology annotations
Aspect: molecular function
Evidence codes: EXP inferred from experiment; IDA direct assay; IEA electronic annotation

Catalysis of the reaction: L-iditol + NAD+ = L-sorbose + NADH + H+. Acts on a number of sugar alcohols, including (but not limited to) L-iditol, D-glucitol, D-xylitol, and D-galactitol.

Genes annotated directly (1):
- AT5G51970 (GroES-like zinc-binding alcohol dehydrogenase family protein): enables, IDA; EXP PMID:23498864; IEA

Identifier: GO:0003939
Parent terms: is a alcohol dehydrogenase (NAD+) activity
